pallium development
Mus musculus, miEAA, miRPathDB GO Biological process mature

microRNAs (5):
- mmu-miR-532-5p
- mmu-miR-3092-3p
- mmu-miR-1946b
- mmu-miR-511-5p
- mmu-miR-3080-3p
